# GATA3 (GATA binding protein 3)

Organism: Homo sapiens
Source: ChEA3 tissue library, cervix
Content: genes co-expressed with the factor in samples of this tissue

Co-expressed genes (300):
SHH RP11-231P20.6 AC074019.2 SMIM22 AC027612.3 PCDHGA8 NLGN4Y C2 RP3-499B10.3 NPAP1P2 GRM4 GUSBP5 CLUL1 TBC1D27P RPS11P6 MYL10 DZANK1 C6orf141 SV2B TBC1D22A GTF2IRD2P1 RP11-648O15.1 CHRNA3 PRND GP2
SNX29P2 BCAS1 SLC30A8 TLR7 TSPAN19 TBXA2R AC092933.4 OLA1P2 DEPDC4 NOTO SPTSSB KRTAP5-4 OR7E21P SNX18P14 ZIC4 HNRNPABP1 OTUD6A RAC1P4 MYH4 AC126365.1 RP1-140J1.4 CH17-125A10.1 MYH13 RBMXP2 KRT18P51
RP11-417N10.5 KRT8P24 ATP12A CCDC60 KNG1 MCHR2 RP11-262D11.2 AC068044.1 FAM197Y2 HNRNPA1P43 PPIAP13 CFAP299 TRIM69 HAVCR1 SLC39A5 LGALS14 CTD-2349B8.1 E2F3P2 UGT2A1 GLYATL2 EXD1 RP11-805F19.4 RP11-74M13.4 AS3MT SNX18P12
ZNF439 NRROS NOXO1 SUCLG2P4 GDF5-AS1 RP11-302B13.1 ZNF461 GOLGA2P9 RAMP3 LRRC37A5P TEKT3 IQCN FSD1 AC000089.3 RASL10A RGS11 CRCP DSCAM RSPH3 FREM2 LRRC43 CYCSP35 CPAMD8 ZFP2 ZNF487
WFDC11 COL9A1 ELF5 ABCC13 NBEAP1 GFRAL ZNF99 TUBA5P AC138517.6 SUN3 PPP1R14BP2 ZNF253 GFRA1 ZNF677 INSL3 CCDC24 EEF1A1P5 CCDC144NL WDR93 CEP112 PRORY VSIG1 EPHA10 NRL PNLIPP1
MYO18A P2RX2 DEMA1 USP9Y DMGDH LLNLF-173C4.1 BHMT RP11-2I17.1 RP11-756P10.3 SKA2P1 TTLL10 SVIP ZNF432 TAF8 HERC2P5 FAM180A RP11-553P9.1 RP11-457M11.6 PCP4 RPL12P42 BDKRB1 HERC2P8 IFT22 RP11-542C16.2 PMCHL2
AC098614.2 SYTL2 KRT8P18 SLFN12L CTC-429P9.4 SLC19A3 SYT5 ZNF20 MYOG KCNA7 GPR4 PTPN7 CLCN3P1 RELN TRAPPC4 ZNF567 SLIRP-OT1 NPM1P27 ATP1A4 AGXT ATP6V0D2 LAMB4 ZNF726 KRT8P11 TAPBPL
SPACA9 PDE1B GFI1B ILDR1 RP11-153M7.3 AIRIM COL28A1 LCN12 OPA3 TMC1 RAB36 ZNF829 KCNG4 LRMDA CYB5D2 CLN8 RP4-673D20.3 GREB1 RP11-229P13.2 ARHGAP42P4 LRRTM4 CTB-134H23.3 AC004076.7 FBXL18 SHANK2
ZNF101 ZNF875 ZIM3 DYNC2LI1 CELP PPM1D AC145141.1 TFF1 AMD1P4 RNF223 NAP1L1P1 TIPE3 SLC12A8 DCC SULT2A1 AL354828.2 TMEM86A FHIT PDE4C PLA2G4D RP11-58E21.1 HMGB1P39 PLEKHM1P1 LMOD3 GNRHR2
DNM1P46 SULT2B1 COX18 UGT1A1 NSG1 GNGT1 CRB3 SLC36A2 KANK3 C1orf50 WDR17 ZNF83 RP11-390M11.1 LY6G5C AC006486.9 FANCD2OS APPBP2 CDC5L AC008132.13 CTB-50L17.14 AC136289.1 SSTR2 ZNF114 GABPB2 CCDC27
POU5F1B CTD-2192J16.17 HMGN2P3 LANCL2 FTH1P2 RP11-1016B18.1 MRPL48 STARD10 DTWD2 SRP72P2 PREX2 PANO1 CATSPER2 DBR1 POLN PADI4 PCDH11X HOXC5 TULP2 C10orf67 RP11-468E2.4 RPS20P22 CA5A ZNF540 RP4-701O16.5
PLEKHB1 CHRNB4 SLC44A4 TCF23 ZBTB8B PNLIPRP1 ABHD1 MAP4K1 NOS2P3 SP140L SERTAD3 IDI2 PPP1R13B GSTT4 DRC3 ZNF250 IL17RE FER1L4 MTFMT GSDMC RPH3A TRIM61 CCDC150 AKAP5 PPM1F
